Isatin
Homo sapiens, Harmonizome dataset CTD Gene-Chemical Interactions

The 2,3-diketo derivative of indole. (Chemical Entities of Biological Interest Ontology, CHEBI_27539)

Link: http://ctdbase.org/detail.go?type=chem&acc=D007510
Set type: chemical
Association: gene-chemical associations by manual literature curation
Measurement: association by literature curation

Genes (11):
- CBR1 (carbonyl reductase 1)
- AKR1B1 (aldo-keto reductase family 1 member B)
- CDKN1A (cyclin dependent kinase inhibitor 1A)
- CASP3 (caspase 3)
- CASP9 (caspase 9)
- TP53 (tumor protein p53)
- AKR7A2 (aldo-keto reductase family 7 member A2)
- CBR3 (carbonyl reductase 3)
- DHRS7 (dehydrogenase/reductase 7)
- SOD1 (superoxide dismutase 1)
- CYCS (cytochrome c, somatic)
